Organism: Homo sapiens
Source: Enrichr library CellMarker 2024
Set type: marker genes of a cell type
Resource: http://bio-bigdata.hrbmu.edu.cn/CellMarker/

Genes (26):
CD160 CD244 CD274 CERS6 CXCL13 EOMES HAVCR2 IRF7 KLRG1 NFATC1 NFATC2 NFATC3 PDCD1 PRDM1 PTGER2 PTGER4 SIRT1 TIGIT TNFRSF1A TNFRSF1B TOX TOX2 TOX3 TOX4 VSIR
ZEB2

Gene set: Exhausted T(Tex) Cell Intestine Human
